Regulator: Rbfox2 (RNA binding protein, fox-1 homolog (C. elegans) 2)
Organism: Mus musculus
Source: RegNetwork

Targets (2):
- Med16 (mediator complex subunit 16)
- Rbfox2 (RNA binding protein, fox-1 homolog (C. elegans) 2)
